Fatty Liver
Homo sapiens, DisGeNET, curated associations

UMLS: C0015695
Class: Disease or Syndrome

Associated genes (88):
- APOB (apolipoprotein B): score 0.70; CTD; 2 papers
- LDLR (low density lipoprotein receptor): score 0.64; CTD; 1 papers
- LEP (leptin): score 0.60; CTD; 6 papers
- PPARA (peroxisome proliferator activated receptor alpha): score 0.60; CTD; 1 papers
- SIRT1 (sirtuin 1): score 0.60; CTD; 5 papers
- CYP2E1 (cytochrome P450 family 2 subfamily E member 1): score 0.55; CTD; 1 papers
- UCP2 (uncoupling protein 2): score 0.54; CTD; 1 papers
- PTEN (phosphatase and tensin homolog): score 0.52; CTD; 1 papers
- CAT (catalase): score 0.51; CTD; 1 papers
- CYP19A1 (cytochrome P450 family 19 subfamily A member 1): score 0.43; CTD; 1 papers
- ATP7B (ATPase copper transporting beta): score 0.41; CTD; 1 papers
- GPT (glutamic--pyruvic transaminase): score 0.40; CTD; 1 papers
- MTTP (microsomal triglyceride transfer protein): score 0.40; CTD; 1 papers
- NFE2L2 (NFE2 like bZIP transcription factor 2): score 0.40; CTD; 1 papers
- SREBF1 (sterol regulatory element binding transcription factor 1): score 0.40; CTD; 1 papers
- TNF (tumor necrosis factor): score 0.40; CTD; 1 papers
- FGF21 (fibroblast growth factor 21): score 0.40; CTD; 1 papers
- PNPLA3 (patatin like domain 3, 1-acylglycerol-3-phosphate O-acyltransferase): score 0.40; CTD; 1 papers
- TLR4 (toll like receptor 4): score 0.38; CTD; 2 papers
- PPARD (peroxisome proliferator activated receptor delta): score 0.36; CTD; 1 papers
- MIR34A (microRNA 34a): score 0.36; CTD; 1 papers
- LEPR (leptin receptor): score 0.35; CTD; 2 papers
- SERPINE1 (serpin family E member 1): score 0.35; CTD; 2 papers
- NR1H3 (nuclear receptor subfamily 1 group H member 3): score 0.35; CTD; 1 papers
- PLIN2 (perilipin 2): score 0.33; CTD; 1 papers
- ATF4 (activating transcription factor 4): score 0.33; CTD; 1 papers
- CCL2 (C-C motif chemokine ligand 2): score 0.33; CTD; 1 papers
- SOD1 (superoxide dismutase 1): score 0.33; CTD; 1 papers
- XBP1 (X-box binding protein 1): score 0.33; CTD; 1 papers
- NR0B2 (nuclear receptor subfamily 0 group B member 2): score 0.33; CTD; 1 papers
- NR1I2 (nuclear receptor subfamily 1 group I member 2): score 0.33; CTD; 1 papers
- NR1H4 (nuclear receptor subfamily 1 group H member 4): score 0.33; CTD; 1 papers
- ANGPTL4 (angiopoietin like 4): score 0.32; CTD; 1 papers
- SLC13A5 (solute carrier family 13 member 5): score 0.32; CTD; 1 papers
- MIR17 (microRNA 17): score 0.32; CTD; 1 papers
- FOXA1 (forkhead box A1): score 0.31; CTD; 1 papers
- IFNA2 (interferon alpha 2): score 0.31; CTD; 1 papers
- CXCL8 (C-X-C motif chemokine ligand 8): score 0.31; CTD; 1 papers
- POMC (proopiomelanocortin): score 0.31; CTD; 1 papers
- PON1 (paraoxonase 1): score 0.31; CTD; 1 papers
- SLC2A2 (solute carrier family 2 member 2): score 0.31; CTD; 1 papers
- RIPK3 (receptor interacting serine/threonine kinase 3): score 0.31; CTD; 1 papers
- SIRT7 (sirtuin 7): score 0.31; CTD; 1 papers
- MIR150 (microRNA 150): score 0.31; CTD; 1 papers
- MIR384 (microRNA 384): score 0.31; CTD; 1 papers
- BIRC3 (baculoviral IAP repeat containing 3): score 0.30; CTD; 1 papers
- STS (steroid sulfatase): score 0.30; CTD; 1 papers
- SERPINA6 (serpin family A member 6): score 0.30; CTD; 1 papers
- CEBPB (CCAAT enhancer binding protein beta): score 0.30; CTD; 1 papers
- COL3A1 (collagen type III alpha 1 chain): score 0.30; CTD; 1 papers
- CYP1B1 (cytochrome P450 family 1 subfamily B member 1): score 0.30; CTD; 1 papers
- DDIT3 (DNA damage inducible transcript 3): score 0.30; CTD; 1 papers
- F2 (coagulation factor II, thrombin): score 0.30; CTD; 1 papers
- F2R (coagulation factor II thrombin receptor): score 0.30; CTD; 3 papers
- GPX1 (glutathione peroxidase 1): score 0.30; CTD; 1 papers
- GPX4 (glutathione peroxidase 4): score 0.30; CTD; 1 papers
- HADHB (hydroxyacyl-CoA dehydrogenase trifunctional multienzyme complex subunit beta): score 0.30; CTD; 1 papers
- HAS3 (hyaluronan synthase 3): score 0.30; CTD; 1 papers
- HHEX (hematopoietically expressed homeobox): score 0.30; CTD; 1 papers
- INS (insulin): score 0.30; CTD; 1 papers
- MAT1A (methionine adenosyltransferase 1A): score 0.30; CTD; 1 papers
- MYC (MYC proto-oncogene, bHLH transcription factor): score 0.30; CTD; 1 papers
- PSMA5 (proteasome 20S subunit alpha 5): score 0.30; CTD; 1 papers
- PTMA (prothymosin alpha): score 0.30; CTD; 1 papers
- SOD2 (superoxide dismutase 2): score 0.30; CTD; 1 papers
- TF (transferrin): score 0.30; CTD; 2 papers
- NREP (neuronal regeneration related protein): score 0.30; CTD; 1 papers
- SLC22A8 (solute carrier family 22 member 8): score 0.30; CTD; 1 papers
- CYP7B1 (cytochrome P450 family 7 subfamily B member 1): score 0.30; CTD; 1 papers
- NR1D1 (nuclear receptor subfamily 1 group D member 1): score 0.30; CTD; 1 papers
- GPD1L (glycerol-3-phosphate dehydrogenase 1 like): score 0.30; CTD; 1 papers
- DHRS7 (dehydrogenase/reductase 7): score 0.30; CTD; 1 papers
- CYCS (cytochrome c, somatic): score 0.30; CTD; 1 papers
- CNDP2 (carnosine dipeptidase 2): score 0.30; CTD; 1 papers
- NEIL1 (nei like DNA glycosylase 1): score 0.30; CTD; 2 papers
- MIR10B (microRNA 10b): score 0.30; CTD; 1 papers
- MIR134 (microRNA 134): score 0.30; CTD; 1 papers
- MIR139 (microRNA 139): score 0.30; CTD; 1 papers
- MIR154 (microRNA 154): score 0.30; CTD; 1 papers
- MIR183 (microRNA 183): score 0.30; CTD; 1 papers
- MIR197 (microRNA 197): score 0.30; CTD; 1 papers
- MIR219A1 (microRNA 219a-1): score 0.30; CTD; 1 papers
- MIR320A (microRNA 320a): score 0.30; CTD; 1 papers
- MIR148B (microRNA 148b): score 0.30; CTD; 1 papers
- MIR410 (microRNA 410): score 0.30; CTD; 1 papers
- MIR503 (microRNA 503): score 0.30; CTD; 1 papers
- MIR542 (microRNA 542): score 0.30; CTD; 1 papers
- MIR449C (microRNA 449c): score 0.30; CTD; 1 papers
